# programmed necrotic cell death

Organism: Homo sapiens
Source: Harmonizome dataset GO Biological Process Annotations 2015
Set type: biological process

A necrotic cell death process that results from the activation of endogenous cellular processes, such as signaling involving death domain receptors or Toll-like receptors. (Gene Ontology, GO_0097300)

Genes (18):
MAP3K5 FASLG PYGL TRPM7 BIRC2 TP53 MAPK8 DNM1L CASP1 IRF3 BIRC3 RIPK1 RIPK3 PPIF TRAF2 PGAM5 MLKL CYLD

Link: http://amigo.geneontology.org/amigo/term/GO:0097300
